# Prp19 complex

Organism: Drosophila melanogaster
Source: Gene Ontology annotations
Aspect: cellular component
Evidence codes: IBA biological aspect of ancestor; IDA direct assay; IEA electronic annotation; ISS sequence or structural similarity

A protein complex consisting of Prp19 and associated proteins that is involved in the transition from the precatalytic spliceosome to the activated form that catalyzes step 1 of splicing, and which remains associated with the spliceosome through the second catalytic step. It is widely conserved, found in both yeast and mammals, though the exact composition varies. In S. cerevisiae, it contains Prp19p, Ntc20p, Snt309p, Isy1p, Syf2p, Cwc2p, Prp46p, Clf1p, Cef1p, and Syf1p.

Genes annotated directly (9):
- BCAS2 (BCAS2): part of, IDA PMID:24755291; IBA
- CG9667 (uncharacterized protein): part of, IDA PMID:24755291; IBA
- Tango4 (Transport and Golgi organization 4): part of, IDA PMID:24755291; IBA
- Bx42 (Bx42): part of, IDA PMID:24755291
- Prp19 (Pre-RNA processing factor 19): part of, IEA; ISS; IBA
- fand (fandango): part of, IDA PMID:24755291; IBA
- CG31368 (uncharacterized protein): part of, IDA PMID:24755291
- cyp33 (cyclophilin-33): part of, IDA PMID:24755291
- Cdc5 (Cell division cycle 5): part of, IDA PMID:24755291; IEA; IBA

Genes annotated directly: part of, IBA (4):
- crn (crooked neck)
- CG14641 (uncharacterized protein)
- CG12343 (uncharacterized protein)
- CG11964 (uncharacterized protein)

Identifier: GO:0000974
Parent terms: is a protein-containing complex
